Set: bisindolylmaleimide I
Species: Homo sapiens
Database: Harmonizome dataset CTD Gene-Chemical Interactions
Description: An indole that has formula C25H24N4O2. (Chemical Entities of Biological Interest Ontology, CHEBI_41072)
Link: http://ctdbase.org/detail.go?type=chem&acc=C070515
Set type: chemical
Association: gene-chemical associations by manual literature curation
Measurement: association by literature curation

Genes (88):
- MMP9 (matrix metallopeptidase 9)
- MAP2K1 (mitogen-activated protein kinase kinase 1)
- RB1 (RB transcriptional corepressor 1)
- SOD2 (superoxide dismutase 2)
- IL12B (interleukin 12B)
- STAR (steroidogenic acute regulatory protein)
- ATP1A1 (ATPase Na+/K+ transporting subunit alpha 1)
- EDN1 (endothelin 1)
- EGF (epidermal growth factor)
- PTGS2 (prostaglandin-endoperoxide synthase 2)
- IL6 (interleukin 6)
- INS (insulin)
- ACE (angiotensin I converting enzyme)
- NFKB1 (nuclear factor kappa B subunit 1)
- ALPL (alkaline phosphatase, biomineralization associated)
- PLCB1 (phospholipase C beta 1)
- RELA (RELA proto-oncogene, NF-kB subunit)
- PRKCD (protein kinase C delta)
- NR0B1 (nuclear receptor subfamily 0 group B member 1)
- CREB1 (cAMP responsive element binding protein 1)
- NCF1 (neutrophil cytosolic factor 1)
- ERBB4 (erb-b2 receptor tyrosine kinase 4)
- ENPP2 (ectonucleotide pyrophosphatase/phosphodiesterase 2)
- PLCD1 (phospholipase C delta 1)
- CD86 (CD86 molecule)
- JUN (Jun proto-oncogene, AP-1 transcription factor subunit)
- AGT (angiotensinogen)
- IL5 (interleukin 5)
- STS (steroid sulfatase)
- SHC1 (SHC adaptor protein 1)
- RAC1 (Rac family small GTPase 1)
- CARTPT (CART prepropeptide)
- HSPD1 (heat shock protein family D (Hsp60) member 1)
- TAC1 (tachykinin precursor 1)
- PRKCA (protein kinase C alpha)
- PLD1 (phospholipase D1)
- CASR (calcium sensing receptor)
- PLCG1 (phospholipase C gamma 1)
- NR4A1 (nuclear receptor subfamily 4 group A member 1)
- ITGB2 (integrin subunit beta 2)
- RAF1 (Raf-1 proto-oncogene, serine/threonine kinase)
- MAPK3 (mitogen-activated protein kinase 3)
- EGFR (epidermal growth factor receptor)
- AVP (arginine vasopressin)
- CXCL8 (C-X-C motif chemokine ligand 8)
- HMOX1 (heme oxygenase 1)
- VEGFA (vascular endothelial growth factor A)
- CNN1 (calponin 1)
- TNF (tumor necrosis factor)
- HGF (hepatocyte growth factor)
- MPO (myeloperoxidase)
- EDNRB (endothelin receptor type B)
- RPS6KB2 (ribosomal protein S6 kinase B2)
- SMAD2 (SMAD family member 2)
- NRG1 (neuregulin 1)
- SLC6A3 (solute carrier family 6 member 3)
- CSF2 (colony stimulating factor 2)
- P2RY1 (purinergic receptor P2Y1)
- TRPV1 (transient receptor potential cation channel subfamily V member 1)
- PPARG (peroxisome proliferator activated receptor gamma)
- TFF1 (trefoil factor 1)
- RXRA (retinoid X receptor alpha)
- PRKD1 (protein kinase D1)
- ALOX5 (arachidonate 5-lipoxygenase)
- AKT1 (AKT serine/threonine kinase 1)
- RHOA (ras homolog family member A)
- EIF4EBP1 (eukaryotic translation initiation factor 4E binding protein 1)
- RAP1A (RAP1A, member of RAS oncogene family)
- GJA1 (gap junction protein alpha 1)
- PARP1 (poly(ADP-ribose) polymerase 1)
- INHBA (inhibin subunit beta A)
- RPS6KB1 (ribosomal protein S6 kinase B1)
- ESR1 (estrogen receptor 1)
- NOS1 (nitric oxide synthase 1)
- SP1 (Sp1 transcription factor)
- MAPK14 (mitogen-activated protein kinase 14)
- HTR2B (5-hydroxytryptamine receptor 2B)
- TP53 (tumor protein p53)
- ATP2A2 (ATPase sarcoplasmic/endoplasmic reticulum Ca2+ transporting 2)
- FGF2 (fibroblast growth factor 2)
- EDN3 (endothelin 3)
- FOS (Fos proto-oncogene, AP-1 transcription factor subunit)
- PLCB3 (phospholipase C beta 3)
- MAP2K2 (mitogen-activated protein kinase kinase 2)
- GRIN1 (glutamate ionotropic receptor NMDA type subunit 1)
- PDGFRB (platelet derived growth factor receptor beta)
- MAPK1 (mitogen-activated protein kinase 1)
- NGF (nerve growth factor)
